# pancreas inflammation

Organism: Mus musculus
Source: Mouse Genome Informatics, Mammalian Phenotype annotations of single-gene genotypes

local accumulation of fluid, plasma proteins, and leukocytes in the pancreas

Genes whose perturbation gives this phenotype (28):
- Aire (autoimmune regulator): Aire<tm1Mmat>/Aire<tm1Mmat> PMID:15699112; Aire<tm1.1Doi>/Aire<tm1.1Doi> PMID:16172259
- Anxa7 (annexin A7): Anxa7<tm1Pll>/Anxa7<+> PMID:10570150
- Ccpg1 (cell cycle progression 1): Ccpg1<tm1a(EUCOMM)Hmgu>/Ccpg1<tm1a(EUCOMM)Hmgu> PMID:29290589
- Ciita (class II transactivator): Ciita<tm1Ccum>/Ciita<tm1Ccum> PMID:10201997
- Cpa1 (carboxypeptidase A1, pancreatic): Cpa1<tm1.1Satom>/Cpa1<tm1.1Satom> PMID:30045879
- Ctla4 (cytotoxic T-lymphocyte-associated protein 4): Ctla4<tm1Shr>/Ctla4<tm1Shr> PMID:7584144
- Fcgr2b (Fc receptor, IgG, low affinity IIb): Fcgr2b<tm1Ttk>/Fcgr2b<tm1Ttk> PMID:10981970
- Gad2 (glutamic acid decarboxylase 2): Gad2<tm1Miya>/Gad2<tm1Miya> PMID:14676944
- Il2 (interleukin 2): Il2<tm1Hor>/Il2<tm1Hor> PMID:7489743
- Lat (linker for activation of T cells): Lat<tm1.1Mal>/Lat<tm1.1Mal> PMID:29902238
- Lepr (leptin receptor): Lepr<db-5J>/Lepr<db-5J> PMID:16123339
- Lpo (lactoperoxidase): Lpo<em1Zlu>/Lpo<em1Zlu> PMID:34127712
- Map3k14 (mitogen-activated protein kinase kinase kinase 14): Map3k14<aly>/Map3k14<aly> PMID:9620319
- Men1 (multiple endocrine neoplasia 1): Men1<tm1Ctre>/Men1<+> PMID:11158604
- Nlrp1a (NLR family, pyrin domain containing 1A): Nlrp1a<Neut1>/Nlrp1a<+> PMID:23219391; Nlrp1a<Neut1>/Nlrp1a<Neut1> PMID:23219391
- Nos2 (nitric oxide synthase 2, inducible): Nos2<tm1Mrl>/Nos2<tm1Mrl> PMID:10919259
- Pdx1 (pancreatic and duodenal homeobox 1): Pdx1<tm1Ted>/Pdx1<+> PMID:12697734
- Ppia (peptidylprolyl isomerase A): Ppia<tm1Lubn>/Ppia<tm1Lubn> PMID:15308100
- Pzp2 (PZP alpha-2-macroglobulin like 2): Pzp<tm1Vln>/Pzp<tm1Vln> PMID:7544347
- Sec23b (SEC23 homolog B, COPII coat complex component): Sec23b<Gt(AD0407)Wtsi>/Sec23b<Gt(AD0407)Wtsi> PMID:22745161
- Sell (selectin, lymphocyte): Sell<tm1Flv>/Sell<tm1Flv> PMID:14662758; Sell<tm1Flv>/Sell<+> PMID:14662758
- Smad3 (SMAD family member 3): Smad3<tm1Cxd>/Smad3<tm1Cxd> PMID:10064594
- Socs1 (suppressor of cytokine signaling 1): Socs1<tm1Wehi>/Socs1<tm1Wehi> PMID:9826711; Socs1<tm2Wehi>/Socs1<tm2Wehi> PMID:11606785
- Tgfb1 (transforming growth factor, beta 1): Tgfb1<tm1N>/Tgfb1<tm1N> PMID:8421714; Tgfb1<tm1Doe>/Tgfb1<tm1Doe> PMID:1436033; Tgfb1<tm1Jmu>/Tgfb1<tm1Jmu> PMID:17353357
- Thbs1 (thrombospondin 1): Thbs1<tm1Hyn>/Thbs1<tm1Hyn> PMID:9657149
- Tlr7 (toll-like receptor 7): Tlr7<em2Anu>/Tlr7<em2Anu> PMID:35477763
- Top3b (topoisomerase (DNA) III beta): Top3b<tm1Jcw>/Top3b<tm1Jcw> PMID:11331780
- Trex1 (three prime repair exonuclease 1): Trex1<tm1.1Fwpe>/Trex1<tm1.1Fwpe> PMID:25848017

Further genes annotated to more specific terms (44):
Ins2, Tnfrsf1b, Il4, E2f1, Icos, Sycn, Aqp12, Mir216a, Tnfrsf9, Tlr5, Rapgef3, Il1rl1, Ctss, Ptprn, H2, Flicr, 1700016L21Rik, Zfp14, Ighm, Ctrb1, Pdcd1lg2, Cd38, Irak3, Mertk, Mir217,
B2m, Prss3b, F2rl1, Cftr, Hnf1b, Tlr2, Ttc39aos1, Slc39a5, Ctsb, Cuzd1, Prf1, Ctrc, Pax6, Mir216b, H2-Ab1, Mbd2, Pla2g4a, Mtus1, Ctsl

Identifier: MP:0001869
Synonyms: pancreatic inflammation; pancreatitis
Parent terms: is a increased inflammatory response; is a abnormal pancreas physiology
Child terms with annotated genes: acute pancreas inflammation (2); chronic pancreas inflammation (4); insulitis (27); increased susceptibility to induced pancreatitis (15); periinsulitis (5)
